Organism: Drosophila melanogaster
Source: FlyBase phenotype annotations (phenotypic class, or the anatomical structure affected)

Genes whose perturbation gives this phenotype (1):
- orb2 (orb2): orb2<R> PMID:34473243

Phenotype: early elongation stage spermatid
A spermatid which has initiated axoneme elongation, but which is relatively short (up to 200 micrometers in length) and retains a round nucleus. The two parts of the mitochondrial derivative are roughly equal in size.
Identifier: FBbt:00057175
Parent terms: is a elongation stage spermatid
